# decreased level of cell cycle regulated gene mRNA during vegetative growth

Organism: Schizosaccharomyces pombe
Source: PomBase single-locus phenotype annotations

A cell phenotype observed in the vegetative growth phase of the life cycle in which the amount of one or more cell cycle-regulated mRNAs measured in a cell is lower than normal (i.e. lower than observed in wild-type cells). Cell cycle-regulated mRNAs are transcribed from genes whose level of transcription varies depending on cell cycle phase.

Genes whose perturbation gives this phenotype (2):
- ace2 (DNA-binding transcription factor Ace2): ace2delta (deletion, transcript expression level) PMID:15195092
- sep1 (DNA-binding forkhead transcription factor Sep1): sep1delta (deletion, transcript expression level) PMID:15195092

Identifier: FYPO:0005946
Synonyms: decreased level of cell cycle regulated gene RNA during vegetative growth; decreased level of cell cycle regulated gene transcripts during vegetative growth; decreased level of cell cycle-regulated gene mRNA during vegetative growth; reduced level of cell cycle regulated gene mRNA during vegetative growth
Parent terms: is a decreased RNA level during vegetative growth
